Compound: GUSACITINIB
Species: Homo sapiens
Database: DGIdb

Targets (5):
- JAK1 (Janus kinase 1): inhibitor; ChEMBL
- JAK2 (Janus kinase 2): inhibitor; ChEMBL, GuideToPharmacology
- JAK3 (Janus kinase 3): inhibitor; ChEMBL
- SYK (spleen associated tyrosine kinase): inhibitor; ChEMBL, GuideToPharmacology
- TYK2 (tyrosine kinase 2): inhibitor; ChEMBL
